Organism: Homo sapiens
Source: Human Phenotype Ontology gene annotations

Genes with this phenotype in their diseases (1):
- TM2D3 (TM2 domain containing 3): neurocardiorenal malformation syndrome (OMIM:621379, 1/1)

Phenotype: Supernumerary finger flexion crease
The presence of an extra digital crease in and individual with normal joint anatomy.
Identifier: HP:6000109
Parent terms: is a Abnormal finger flexion crease
